# receptor signaling protein tyrosine kinase inhibitor activity

Organism: Macaca mulatta
Source: Gene Ontology annotations
Aspect: molecular function
Evidence codes: IEA electronic annotation; ISS sequence or structural similarity

Stops, prevents or reduces the activity of a receptor signaling protein tyrosine kinase.

Genes annotated directly (1):
- HYAL2 (hyaluronidase 2): enables, IEA; ISS

Identifier: GO:0030294
Synonyms: receptor signalling protein tyrosine kinase inhibitor activity
Parent terms: is a protein tyrosine kinase inhibitor activity
